microRNA set: VPS18
Species: Homo sapiens
Database: miEAA, NPInter mature

microRNAs (2):
- hsa-miR-324-3p
- hsa-miR-615-3p
